# regulation of cell shape

Organism: Candida dubliniensis CD36
Source: Gene Ontology annotations
Aspect: biological process
Evidence codes: IEA electronic annotation

Any process that modulates the surface configuration of a cell.

Genes annotated directly (1):
- SAC7 (Sac7p): acts upstream of or within, IEA

Further genes annotated to more specific terms (16):
ARC18 BEM1 CAS4 CBK1 CD36_03260 CD36_73140 CDC24 CDC42 CKA1 CST20 KIN2 MOB2 PKC1 RAS1 RHO1 SOG2

Identifier: GO:0008360
Parent terms: is a regulation of cell morphogenesis; is a regulation of biological quality
Child terms with annotated genes: regulation of direction of cell growth (2); establishment or maintenance of cell polarity regulating cell shape (6); regulation of establishment or maintenance of cell polarity regulating cell shape (9)
